MAP3K5 (mitogen-activated protein kinase kinase kinase 5)
Homo sapiens, KEA3, PTMsigDB library

Content: substrates from PTMsigDB

Substrates (12):
CDKN1A DAXX MAP2K3 MAP2K4 MAP2K6 MAP3K5 MAPK14 MAPK8 MAPRE1 PDPK1 STRAP ZNF622
